# positive regulation of oligodendrocyte progenitor proliferation (GO:0070447)

Organism: Mus musculus
Source: miEAA, GO Annotations indirect mature

microRNAs (12):
- mmu-miR-17-5p
- mmu-miR-669a-3p
- mmu-miR-210-3p
- mmu-miR-1912-3p
- mmu-miR-410-3p
- mmu-miR-669a-3-3p
- mmu-miR-669o-3p
- mmu-miR-200c-3p
- mmu-miR-344d-3p
- mmu-miR-425-5p
- mmu-miR-344e-3p
- mmu-miR-126a-5p
